KEGG_MEDICUS_REFERENCE_INTEGRIN_ALPHAVBETA3_SIGNALING
Homo sapiens, MSigDB 2026.2.Hs, KEGG MEDICUS pathways

Pathway Definition from KEGG: (VTN,OPN,VWF,FN1,DMP1,FG,THBS,TN,LAP) -> ITGAV+ITGB3 -> (Adaptor,FAK,Src). Integrin alphaVbeta3 signaling. Pathway ID: N01983. Pathway type: Reference. Pathway class: nt06548 Integrin signaling.

Exact source: N01983

Members (38):
ACTN1, ACTN4, COMP, DMP1, FERMT1, FERMT2, FERMT3, FGA, FGB, FGG, FLNA, FLNB, FN1, ITGA5, ITGB3, LIMS1, LIMS2, PARVA, PARVB, PARVG, PTK2, PXN, SPP1, SRC, TGFB1,
THBS1, THBS2, THBS3, THBS4, TLN1, TLN2, TNC, TNN, TNR, TNXB, VCL, VTN, VWF
